Organism: Homo sapiens
Source: miEAA, NPInter mature

microRNAs (3):
hsa-miR-331-3p, hsa-miR-370-3p, hsa-miR-6893-3p

microRNA set: AXDND1
